negative regulation of cartilage development
Homo sapiens, Harmonizome dataset GO Biological Process Annotations 2023

Any process that decreases the rate, frequency, or extent of cartilage development, the process whose specific outcome is the progression of the cartilage over time, from its formation to the mature structure. Cartilage is a connective tissue dominated by extracellular matrix containing collagen type II and large amounts of proteoglycan, particularly chondroitin sulfate. (Gene Ontology, GO_0061037)

Link: http://amigo.geneontology.org/amigo/term/GO_0061037
Set type: biological process
Association: gene-biological process associations from curated gene annotations
Measurement: association by literature curation

Genes (14):
ADAMTS12 ADAMTS7 CHADL EFEMP1 GDF5 GREM1 NKX3-2 PTHLH PTPN11 SNAI2 SOX9 TGFBR1 WNT11 WNT9A
